Gene list: F-CELL DISTRIBUTION IN SICKLE CELL ANAEMIA
Species: Homo sapiens
Database: Enrichr library GWAS Catalog 2025
Set type: genes mapped to variants associated with a trait
Resource: https://www.ebi.ac.uk/gwas

Genes (9):
- ATP6V0A4 (ATPase H+ transporting V0 subunit a4)
- BCL11A (BCL11 transcription factor A)
- PHEX (phosphate regulating endopeptidase X-linked)
- UBXN2A (UBX domain protein 2A)
- YTHDC2 (YTH N6-methyladenosine RNA binding protein C2)
- B3GAT2 (beta-1,3-glucuronyltransferase 2)
- PRDM5 (PR/SET domain 5)
- MTARC1 (mitochondrial amidoxime reducing component 1)
- MAD2L1 (mitotic arrest deficient 2 like 1)
